NST1 (AT2G46770) (part 2 of 4)
Arabidopsis thaliana, AGRIS AtRegNet

DAP-seq targets, PMID 27203113, continued:
AT2G16586, AT2G16660, AT2G16668, AT2G16670, AT2G16710, AT2G16730, AT2G16750, AT2G16760, AT2G16840, AT2G16905, AT2G16960, AT2G16990, AT2G17000, AT2G17010, AT2G17043, AT2G17060, AT2G17070, AT2G17160, AT2G17170, AT2G17210, AT2G17442, AT2G17477, AT2G17490, AT2G17540, AT2G17556,
AT2G17610, AT2G17630, AT2G17710, AT2G17723, AT2G17740, AT2G17760, AT2G17830, AT2G17845, AT2G17850, AT2G17880, AT2G17960, AT2G18140, AT2G18150, AT2G18193, AT2G18196, AT2G18200, AT2G18270, AT2G18330, AT2G18480, AT2G18540, AT2G18570, AT2G18690, AT2G18721, AT2G18780, AT2G18820,
AT2G18860, AT2G18890, AT2G18900, AT2G18970, AT2G19010, AT2G19090, AT2G19120, AT2G19180, AT2G19210, AT2G19220, AT2G19300, AT2G19410, AT2G19460, AT2G19540, AT2G19650, AT2G19740, AT2G19796, AT2G19825, AT2G19870, AT2G19880, AT2G19890, AT2G19910, AT2G19920, AT2G20010, AT2G20030,
AT2G20080, AT2G20298, AT2G20350, AT2G20360, AT2G20362, AT2G20410, AT2G20465, AT2G20500, AT2G20670, AT2G20690, AT2G20910, AT2G20970, AT2G21080, AT2G21188, AT2G21300, AT2G21350, AT2G21430, AT2G21440, AT2G21480, AT2G21510, AT2G21550, AT2G21560, AT2G21630, AT2G21680, AT2G21720,
AT2G21725, AT2G21727, AT2G21780, AT2G21980, AT2G22050, AT2G22080, AT2G22122, AT2G22180, AT2G22270, AT2G22335, AT2G22520, AT2G22530, AT2G22620, AT2G22650, AT2G22660, AT2G22795, AT2G22802, AT2G22890, AT2G22960, AT2G23040, AT2G23060, AT2G23110, AT2G23270, AT2G23300, AT2G23360,
AT2G23400, AT2G23440, AT2G23450, AT2G23650, AT2G23680, AT2G23690, AT2G23700, AT2G23710, AT2G23755, AT2G23808, AT2G23830, AT2G23834, AT2G23850, AT2G23870, AT2G23880, AT2G24080, AT2G24110, AT2G24130, AT2G24140, AT2G24170, AT2G24230, AT2G24240, AT2G24300, AT2G24310, AT2G24330,
AT2G24340, AT2G24370, AT2G24390, AT2G24420, AT2G24460, AT2G24510, AT2G24545, AT2G24560, AT2G24645, AT2G24650, AT2G24700, AT2G24760, AT2G24791, AT2G24945, AT2G24960, AT2G25040, AT2G25050, AT2G25052, AT2G25100, AT2G25185, AT2G25200, AT2G25220, AT2G25310, AT2G25330, AT2G25360,
AT2G25380, AT2G25420, AT2G25430, AT2G25450, AT2G25460, AT2G25480, AT2G25520, AT2G25565, AT2G25605, AT2G25730, AT2G25950, AT2G25975, AT2G26030, AT2G26135, AT2G26240, AT2G26450, AT2G26490, AT2G26600, AT2G26610, AT2G26680, AT2G26695, AT2G26750, AT2G26800, AT2G26850, AT2G26865,
AT2G27060, AT2G27080, AT2G27130, AT2G27280, AT2G27290, AT2G27310, AT2G27410, AT2G27440, AT2G27505, AT2G27520, AT2G27630, AT2G27670, AT2G27720, AT2G27730, AT2G27750, AT2G27790, AT2G27900, AT2G27930, AT2G27980, AT2G28080, AT2G28090, AT2G28150, AT2G28200, AT2G28270, AT2G28280,
AT2G28315, AT2G28390, AT2G28400, AT2G28426, AT2G28460, AT2G28490, AT2G28507, AT2G28570, AT2G28580, AT2G28590, AT2G28605, AT2G28690, AT2G28710, AT2G28770, AT2G28780, AT2G28870, AT2G29010, AT2G29040, AT2G29160, AT2G29180, AT2G29220, AT2G29250, AT2G29270, AT2G29300, AT2G29360,
AT2G29370, AT2G29430, AT2G29610, AT2G29620, AT2G29660, AT2G29670, AT2G29780, AT2G29790, AT2G29800, AT2G29820, AT2G29860, AT2G29870, AT2G29930, AT2G30060, AT2G30115, AT2G30220, AT2G30230, AT2G30270, AT2G30310, AT2G30380, AT2G30505, AT2G30550, AT2G30560, AT2G30600, AT2G30710,
AT2G30766, AT2G30925, AT2G31040, AT2G31050, AT2G31080, AT2G31110, AT2G31210, AT2G31220, AT2G31271, AT2G31345, AT2G31390, AT2G31410, AT2G31460, AT2G31520, AT2G31550, AT2G31560, AT2G31670, AT2G31700, AT2G31725, AT2G31751, AT2G31850, AT2G31862, AT2G31930, AT2G31990, AT2G32050,
AT2G32070, AT2G32130, AT2G32235, AT2G32315, AT2G32320, AT2G32350, AT2G32360, AT2G32415, AT2G32450, AT2G32500, AT2G32550, AT2G32560, AT2G32750, AT2G32760, AT2G32820, AT2G32905, AT2G32970, AT2G33051, AT2G33090, AT2G33140, AT2G33160, AT2G33170, AT2G33180, AT2G33190, AT2G33205,
AT2G33300, AT2G33320, AT2G33350, AT2G33370, AT2G33420, AT2G33430, AT2G33520, AT2G33620, AT2G33710, AT2G33780, AT2G33855, AT2G34000, AT2G34010, AT2G34020, AT2G34030, AT2G34080, AT2G34170, AT2G34240, AT2G34270, AT2G34280, AT2G34290, AT2G34300, AT2G34350, AT2G34360, AT2G34380,
AT2G34530, AT2G34540, AT2G34580, AT2G34610, AT2G34620, AT2G34655, AT2G34740, AT2G34820, AT2G34890, AT2G34930, AT2G35070, AT2G35080, AT2G35120, AT2G35200, AT2G35260, AT2G35310, AT2G35380, AT2G35382, AT2G35390, AT2G35420, AT2G35430, AT2G35585, AT2G35605, AT2G35615, AT2G35680,
AT2G35900, AT2G35945, AT2G36040, AT2G36110, AT2G36240, AT2G36295, AT2G36325, AT2G36355, AT2G36440, AT2G36470, AT2G36480, AT2G36500, AT2G36510, AT2G36570, AT2G36580, AT2G36650, AT2G36690, AT2G36695, AT2G36700, AT2G36710, AT2G36815, AT2G36854, AT2G36916, AT2G36950, AT2G37150,
AT2G37200, AT2G37290, AT2G37320, AT2G37370, AT2G37440, AT2G37470, AT2G37540, AT2G37660, AT2G37730, AT2G37750, AT2G37800, AT2G37820, AT2G37910, AT2G37950, AT2G38000, AT2G38100, AT2G38150, AT2G38255, AT2G38350, AT2G38365, AT2G38410, AT2G38500, AT2G38510, AT2G38520, AT2G38580,
AT2G38646, AT2G38695, AT2G38790, AT2G38820, AT2G38840, AT2G38900, AT2G38920, AT2G38950, AT2G38970, AT2G39000, AT2G39040, AT2G39110, AT2G39170, AT2G39210, AT2G39360, AT2G39420, AT2G39490, AT2G39500, AT2G39690, AT2G39850, AT2G39855, AT2G39870, AT2G39980, AT2G40070, AT2G40095,
AT2G40116, AT2G40120, AT2G40130, AT2G40200, AT2G40233, AT2G40250, AT2G40280, AT2G40360, AT2G40390, AT2G40400, AT2G40420, AT2G40450, AT2G40530, AT2G40560, AT2G40620, AT2G40630, AT2G40711, AT2G40720, AT2G40745, AT2G40780, AT2G40820, AT2G40990, AT2G41150, AT2G41190, AT2G41330,
AT2G41360, AT2G41380, AT2G41410, AT2G41415, AT2G41445, AT2G41451, AT2G41473, AT2G41610, AT2G41745, AT2G41770, AT2G41780, AT2G41820, AT2G41920, AT2G41930, AT2G41945, AT2G41950, AT2G41970, AT2G42170, AT2G42180, AT2G42290, AT2G42300, AT2G42330, AT2G42370, AT2G42460, AT2G42470,
AT2G42480, AT2G42550, AT2G42560, AT2G42730, AT2G42780, AT2G42835, AT2G42860, AT2G42900, AT2G42930, AT2G42960, AT2G42990, AT2G43030, AT2G43120, AT2G43160, AT2G43180, AT2G43230, AT2G43240, AT2G43255, AT2G43340, AT2G43610, AT2G43620, AT2G43700, AT2G43740, AT2G43745, AT2G43860,
AT2G43880, AT2G43890, AT2G43930, AT2G43945, AT2G43960, AT2G44000, AT2G44130, AT2G44195, AT2G44220, AT2G44230, AT2G44240, AT2G44255, AT2G44360, AT2G44370, AT2G44390, AT2G44410, AT2G44430, AT2G44500, AT2G44580, AT2G44581, AT2G44670, AT2G44760, AT2G44770, AT2G44830, AT2G44925,
AT2G44930, AT2G44940, AT2G44970, AT2G45040, AT2G45090, AT2G45120, AT2G45161, AT2G45220, AT2G45300, AT2G45520, AT2G45700, AT2G45720, AT2G45730, AT2G45750, AT2G45820, AT2G45840, AT2G45940, AT2G46050, AT2G46140, AT2G46170, AT2G46192, AT2G46300, AT2G46308, AT2G46375, AT2G46455,
AT2G46493, AT2G46494, AT2G46520, AT2G46535, AT2G46550, AT2G46567, AT2G46600, AT2G46690, AT2G46850, AT2G46910, AT2G46940, AT2G46995, AT2G47090, AT2G47250, AT2G47310, AT2G47360, AT2G47670, AT2G47820, AT2G47870, AT2G48030, AT2G48075, AT2G48080, AT2G48100, AT3G01060, AT3G01085,
AT3G01190, AT3G01270, AT3G01311, AT3G01319, AT3G01322, AT3G01324, AT3G01350, AT3G01490, AT3G01513, AT3G01572, AT3G01630, AT3G01705, AT3G01750, AT3G01830, AT3G01860, AT3G01870, AT3G01880, AT3G01890, AT3G02100, AT3G02120, AT3G02160, AT3G02250, AT3G02400, AT3G02480, AT3G02500,
AT3G02510, AT3G02590, AT3G02650, AT3G02670, AT3G02790, AT3G02840, AT3G02880, AT3G03000, AT3G03140, AT3G03270, AT3G03290, AT3G03400, AT3G03405, AT3G03440, AT3G03500, AT3G03510, AT3G03670, AT3G03726, AT3G03770, AT3G03773, AT3G03776, AT3G03790, AT3G03852, AT3G03880, AT3G03930,
AT3G03960, AT3G04000, AT3G04050, AT3G04150, AT3G04184, AT3G04200, AT3G04330, AT3G04470, AT3G04490, AT3G04545, AT3G04660, AT3G04715, AT3G04750, AT3G04830, AT3G04960, AT3G04997, AT3G05130, AT3G05150, AT3G05155, AT3G05160, AT3G05165, AT3G05220, AT3G05320, AT3G05327, AT3G05340,
AT3G05350, AT3G05390, AT3G05460, AT3G05470, AT3G05540, AT3G05570, AT3G05600, AT3G05620, AT3G05640, AT3G05685, AT3G05741, AT3G05746, AT3G05770, AT3G05810, AT3G05830, AT3G05858, AT3G05905, AT3G05910, AT3G05935, AT3G05937, AT3G05980, AT3G05990, AT3G06035, AT3G06070, AT3G06090,
AT3G06125, AT3G06142, AT3G06180, AT3G06240, AT3G06280, AT3G06330, AT3G06390, AT3G06460, AT3G06470, AT3G06620, AT3G06630, AT3G06640, AT3G06665, AT3G06778, AT3G06780, AT3G06880, AT3G06920, AT3G06990, AT3G07070, AT3G07080, AT3G07120, AT3G07195, AT3G07230, AT3G07250, AT3G07310,
AT3G07450, AT3G07510, AT3G07570, AT3G07620, AT3G07670, AT3G07730, AT3G07810, AT3G07820, AT3G07830, AT3G07840, AT3G07890, AT3G07930, AT3G08000, AT3G08490, AT3G08530, AT3G08570, AT3G08670, AT3G08740, AT3G09085, AT3G09100, AT3G09160, AT3G09320, AT3G09330, AT3G09470, AT3G09510,
AT3G09550, AT3G09830, AT3G09870, AT3G09960, AT3G09975, AT3G10240, AT3G10320, AT3G10350, AT3G10430, AT3G10460, AT3G10470, AT3G10540, AT3G10590, AT3G10680, AT3G10820, AT3G10880, AT3G10910, AT3G10912, AT3G10986, AT3G11070, AT3G11130, AT3G11280, AT3G11300, AT3G11350, AT3G11380,
AT3G11385, AT3G11405, AT3G11415, AT3G11490, AT3G11510, AT3G11560, AT3G11580, AT3G11600, AT3G11673, AT3G11760, AT3G11773, AT3G11964, AT3G12180, AT3G12190, AT3G12320, AT3G12420, AT3G12540, AT3G12710, AT3G12730, AT3G12775, AT3G12830, AT3G12850, AT3G12880, AT3G13010, AT3G13130,
AT3G13228, AT3G13229, AT3G13275, AT3G13403, AT3G13432, AT3G13590, AT3G13594, AT3G13600, AT3G13630, AT3G13662, AT3G13686, AT3G13690, AT3G13700, AT3G13820, AT3G13825, AT3G13830, AT3G13910, AT3G13980, AT3G14030, AT3G14170, AT3G14172, AT3G14240, AT3G14250, AT3G14360, AT3G14380,
AT3G14395, AT3G14430, AT3G14452, AT3G14470, AT3G14500, AT3G14515, AT3G14520, AT3G14530, AT3G14560, AT3G14710, AT3G14760, AT3G14855, AT3G14981, AT3G15040, AT3G15055, AT3G15115, AT3G15220, AT3G15240, AT3G15330, AT3G15350, AT3G15420, AT3G15490, AT3G15518, AT3G15534, AT3G15570,
AT3G15610, AT3G15700, AT3G15720, AT3G15770, AT3G15810, AT3G15940, AT3G15960, AT3G15970, AT3G16160, AT3G16175, AT3G16180, AT3G16350, AT3G16370, AT3G16510, AT3G16600, AT3G16610, AT3G16650, AT3G16680, AT3G16780, AT3G16850, AT3G16880, AT3G17110, AT3G17265, AT3G17280, AT3G17340,
AT3G17365, AT3G17380, AT3G17520, AT3G17540, AT3G17570, AT3G17580, AT3G17740, AT3G17770, AT3G18050, AT3G18120, AT3G18170, AT3G18230, AT3G18280, AT3G18282, AT3G18450, AT3G18460, AT3G18535, AT3G18570, AT3G18670, AT3G18720, AT3G18773, AT3G18870, AT3G18900, AT3G18950, AT3G18957,
AT3G19000, AT3G19002, AT3G19055, AT3G19200, AT3G19230, AT3G19240, AT3G19310, AT3G19320, AT3G19330, AT3G19370, AT3G19390, AT3G19400, AT3G19410, AT3G19430, AT3G19460, AT3G19470, AT3G19508, AT3G19530, AT3G19540, AT3G19595, AT3G19610, AT3G19615, AT3G19620, AT3G19800, AT3G19940,
AT3G19990, AT3G20160, AT3G20200, AT3G20220, AT3G20270, AT3G20280, AT3G20300, AT3G20460, AT3G20541, AT3G20620, AT3G20640, AT3G20655, AT3G20690, AT3G20700, AT3G20850, AT3G20870, AT3G20975, AT3G20980, AT3G20990, AT3G21040, AT3G21050, AT3G21080, AT3G21100, AT3G21120, AT3G21130,
AT3G21210, AT3G21215, AT3G21300, AT3G21320, AT3G21330, AT3G21338, AT3G21340, AT3G21470, AT3G21530, AT3G21570, AT3G21650, AT3G21660, AT3G21755, AT3G21781, AT3G21791, AT3G21810, AT3G21940, AT3G22030, AT3G22072, AT3G22104, AT3G22133, AT3G22150, AT3G22160, AT3G22350, AT3G22410,
AT3G22421, AT3G22436, AT3G22440, AT3G22700, AT3G22720, AT3G22723, AT3G22730, AT3G22770, AT3G22810, AT3G22870, AT3G22920, AT3G22961, AT3G22968, AT3G22970, AT3G22980, AT3G23060, AT3G23080, AT3G23090, AT3G23175, AT3G23190, AT3G23245, AT3G23255, AT3G23270, AT3G23310, AT3G23360,
AT3G23370, AT3G23420, AT3G23460, AT3G23470, AT3G23480, AT3G23510, AT3G23530, AT3G23620, AT3G23685, AT3G23770, AT3G23870, AT3G23880, AT3G23950, AT3G24070, AT3G24093, AT3G24100, AT3G24200, AT3G24216, AT3G24230, AT3G24240, AT3G24250, AT3G24255, AT3G24260, AT3G24450, AT3G24460,
AT3G24535, AT3G24580, AT3G24615, AT3G24670, AT3G24710, AT3G24750, AT3G24780, AT3G24840, AT3G25030, AT3G25060, AT3G25120, AT3G25200, AT3G25260, AT3G25430, AT3G25450, AT3G25460, AT3G25490, AT3G25510, AT3G25550, AT3G25570, AT3G25572, AT3G25590, AT3G25597, AT3G25600, AT3G25630,
AT3G25640, AT3G25719, AT3G25725, AT3G25850, AT3G25870, AT3G25960, AT3G26010, AT3G26050, AT3G26130, AT3G26140, AT3G26250, AT3G26260, AT3G26470, AT3G26486, AT3G26490, AT3G26511, AT3G26540, AT3G26612, AT3G26782, AT3G26800, AT3G26820, AT3G26880, AT3G26910, AT3G26930, AT3G26935,
AT3G27090, AT3G27150, AT3G27210, AT3G27220, AT3G27230, AT3G27250, AT3G27327, AT3G27331, AT3G27390, AT3G27400, AT3G27450, AT3G27490, AT3G27520, AT3G27630, AT3G27680, AT3G27770, AT3G27860, AT3G27870, AT3G27900, AT3G27965, AT3G28040, AT3G28170, AT3G28190, AT3G28193, AT3G28223,
AT3G28270, AT3G28295, AT3G28370, AT3G28412, AT3G28420, AT3G28510, AT3G28540, AT3G28560, AT3G28570, AT3G28580, AT3G28590, AT3G28610, AT3G28640, AT3G28674, AT3G28705, AT3G28770, AT3G28780, AT3G28790, AT3G28810, AT3G28900, AT3G28915, AT3G28918, AT3G28980, AT3G28985, AT3G29034,
AT3G29037, AT3G29050, AT3G29060, AT3G29075, AT3G29152, AT3G29153, AT3G29156, AT3G29240, AT3G29300, AT3G29330, AT3G29340, AT3G29385, AT3G29515, AT3G29520, AT3G29618, AT3G29630, AT3G29635, AT3G29641, AT3G29680, AT3G29725, AT3G29760, AT3G29772, AT3G29774, AT3G29782, AT3G29783,
AT3G29788, AT3G29792, AT3G29800, AT3G29970, AT3G30110, AT3G30170, AT3G30213, AT3G30216, AT3G30280, AT3G30320, AT3G30335, AT3G30370, AT3G30390, AT3G30400, AT3G30630, AT3G30700, AT3G30705, AT3G30714, AT3G30716, AT3G30745, AT3G30778, AT3G30839, AT3G30841, AT3G30843, AT3G30849,
AT3G30875, AT3G31317, AT3G31365, AT3G31460, AT3G31908, AT3G31915, AT3G31950, AT3G31970, AT3G31980, AT3G32031, AT3G32043, AT3G32050, AT3G32383, AT3G32425, AT3G32445, AT3G32465, AT3G32897, AT3G32925, AT3G32930, AT3G32966, AT3G33005, AT3G33055, AT3G33058, AT3G33070, AT3G33115,
AT3G33124, AT3G33131, AT3G33157, AT3G33163, AT3G33193, AT3G33545, AT3G42054, AT3G42090, AT3G42110, AT3G42178, AT3G42180, AT3G42190, AT3G42230, AT3G42260, AT3G42290, AT3G42313, AT3G42330, AT3G42350, AT3G42353, AT3G42390, AT3G42430, AT3G42466, AT3G42520, AT3G42545, AT3G42550,
AT3G42553, AT3G42556, AT3G42610, AT3G42622, AT3G42645, AT3G42716, AT3G42722, AT3G42770, AT3G42794, AT3G42800, AT3G42820, AT3G42835, AT3G42850, AT3G42886, AT3G42890, AT3G42910, AT3G42920, AT3G43180, AT3G43220, AT3G43250, AT3G43251, AT3G43358, AT3G43431, AT3G43510, AT3G43522,
AT3G43573, AT3G43590, AT3G43622, AT3G43710, AT3G43750, AT3G43760, AT3G43770, AT3G43835, AT3G43910, AT3G43930, AT3G43950, AT3G44000, AT3G44005, AT3G44091, AT3G44093, AT3G44096, AT3G44100, AT3G44115, AT3G44117, AT3G44150, AT3G44170, AT3G44190, AT3G44264, AT3G44380, AT3G44450,
AT3G44605, AT3G44610, AT3G44640, AT3G44700, AT3G44705, AT3G44718, AT3G44755, AT3G44757, AT3G44760, AT3G44765, AT3G44770, AT3G44780, AT3G44796, AT3G44810, AT3G44840, AT3G44940, AT3G44960, AT3G44970, AT3G45050, AT3G45110, AT3G45120, AT3G45180, AT3G45190, AT3G45210, AT3G45242,
AT3G45243, AT3G45250, AT3G45252, AT3G45253, AT3G45310, AT3G45330, AT3G45390, AT3G45450, AT3G45480, AT3G45510, AT3G45525, AT3G45540, AT3G45560, AT3G45570, AT3G45577, AT3G45580, AT3G45670, AT3G45730, AT3G45750, AT3G45760, AT3G45790, AT3G45800, AT3G45810, AT3G45820, AT3G45850,
AT3G45910, AT3G45935, AT3G45940, AT3G46070, AT3G46170, AT3G46186, AT3G46260, AT3G46280, AT3G46340, AT3G46360, AT3G46380, AT3G46450, AT3G46500, AT3G46540, AT3G46570, AT3G46650, AT3G46690, AT3G46700, AT3G46710, AT3G46720, AT3G46760, AT3G46800, AT3G46840, AT3G46850, AT3G46860,
AT3G46870, AT3G46890, AT3G46930, AT3G47010, AT3G47020, AT3G47021, AT3G47030, AT3G47170, AT3G47180, AT3G47190, AT3G47330, AT3G47342, AT3G47400, AT3G47410, AT3G47540, AT3G47610, AT3G47660, AT3G47670, AT3G47920, AT3G47940, AT3G47980, AT3G48070, AT3G48080, AT3G48185, AT3G48195,
AT3G48208, AT3G48209, AT3G48235, AT3G48240, AT3G48346, AT3G48380, AT3G48400, AT3G48450, AT3G48510, AT3G48523, AT3G48550, AT3G48650, AT3G48710, AT3G48745, AT3G48760, AT3G48790, AT3G48840, AT3G49051, AT3G49055, AT3G49060, AT3G49070, AT3G49140, AT3G49150, AT3G49160, AT3G49190,
AT3G49200, AT3G49220, AT3G49230, AT3G49305, AT3G49330, AT3G49350, AT3G49480, AT3G49510, AT3G49520, AT3G49550, AT3G49630, AT3G49710, AT3G49800, AT3G49810, AT3G49832, AT3G49840, AT3G49890, AT3G49925, AT3G49930, AT3G49950, AT3G49970, AT3G50030, AT3G50050, AT3G50120, AT3G50150,
AT3G50180, AT3G50190, AT3G50230, AT3G50250, AT3G50270, AT3G50280, AT3G50290, AT3G50295, AT3G50300, AT3G50376, AT3G50390, AT3G50400, AT3G50520, AT3G50610, AT3G50620, AT3G50640, AT3G50665, AT3G50674, AT3G50710, AT3G50835, AT3G50900, AT3G51057, AT3G51090, AT3G51130, AT3G51190,
AT3G51220, AT3G51265, AT3G51325, AT3G51340, AT3G51360, AT3G51390, AT3G51400, AT3G51410, AT3G51440, AT3G51530, AT3G51560, AT3G51580, AT3G51660, AT3G51670, AT3G51690, AT3G51700, AT3G51730, AT3G51760, AT3G51870, AT3G52260, AT3G52320, AT3G52350, AT3G52440, AT3G52460, AT3G52490,
AT3G52510, AT3G52550, AT3G52561, AT3G52620, AT3G52765, AT3G52800, AT3G52830, AT3G52860, AT3G52870, AT3G53010, AT3G53040, AT3G53065, AT3G53190, AT3G53235, AT3G53270, AT3G53330, AT3G53400, AT3G53402, AT3G53490, AT3G53550, AT3G53580, AT3G53590, AT3G53630, AT3G53640, AT3G53690,
AT3G53810, AT3G53960, AT3G53990, AT3G54000, AT3G54040, AT3G54100, AT3G54130, AT3G54150, AT3G54200, AT3G54290, AT3G54310, AT3G54390, AT3G54440, AT3G54680, AT3G54780, AT3G54800, AT3G54802, AT3G54804, AT3G54940, AT3G54980, AT3G55020, AT3G55190, AT3G55240, AT3G55420, AT3G55550,
AT3G55600, AT3G55650, AT3G55710, AT3G55720, AT3G55840, AT3G55890, AT3G55920, AT3G56050, AT3G56060, AT3G56080, AT3G56140, AT3G56180, AT3G56220, AT3G56230, AT3G56260, AT3G56275, AT3G56277, AT3G56280, AT3G56350, AT3G56360, AT3G56410, AT3G56520, AT3G56580, AT3G56600, AT3G56760,
AT3G56790, AT3G56810, AT3G56880, AT3G56891, AT3G56930, AT3G57020, AT3G57157, AT3G57250, AT3G57400, AT3G57420, AT3G57440, AT3G57450, AT3G57460, AT3G57540, AT3G57620, AT3G57630, AT3G57640, AT3G57680, AT3G57790, AT3G57800, AT3G57840, AT3G57850, AT3G57930, AT3G57940, AT3G57950,
AT3G58020, AT3G58140, AT3G58210, AT3G58230, AT3G58240, AT3G58250, AT3G58310, AT3G58347, AT3G58390, AT3G58400, AT3G58410, AT3G58420, AT3G58430, AT3G58450, AT3G58470, AT3G58730, AT3G58795, AT3G58820, AT3G58860, AT3G58877, AT3G58880, AT3G58920, AT3G59020, AT3G59052, AT3G59070,
AT3G59080, AT3G59110, AT3G59170, AT3G59200, AT3G59240, AT3G59260, AT3G59270, AT3G59340, AT3G59350, AT3G59440, AT3G59450, AT3G59455, AT3G59460, AT3G59480, AT3G59510, AT3G59580, AT3G59640, AT3G59680, AT3G59710, AT3G59730, AT3G59765, AT3G59840, AT3G60060, AT3G60075, AT3G60090,
AT3G60110, AT3G60150, AT3G60238, AT3G60245, AT3G60270, AT3G60328, AT3G60380, AT3G60410, AT3G60540, AT3G60560, AT3G60565, AT3G60580, AT3G60700, AT3G60710, AT3G60760, AT3G60960, AT3G60961, AT3G60972, AT3G60990, AT3G61035, AT3G61111, AT3G61290, AT3G61300, AT3G61310, AT3G61330,
AT3G61390, AT3G61400, AT3G61490, AT3G61500, AT3G61560, AT3G61680, AT3G61690, AT3G61720, AT3G61790, AT3G61920, AT3G61930, AT3G61947, AT3G61950, AT3G61960, AT3G62050, AT3G62070, AT3G62097, AT3G62140, AT3G62336, AT3G62360, AT3G62370, AT3G62380, AT3G62450, AT3G62529, AT3G62570,
AT3G62590, AT3G62620, AT3G62650, AT3G62730, AT3G62860, AT3G62890, AT3G63003, AT3G63050, AT3G63233, AT3G63290, AT3G63320, AT3G63360, AT3G63380, AT3G63480, AT4G00200, AT4G00236, AT4G00300, AT4G00305, AT4G00467, AT4G00530, AT4G00560, AT4G00600, AT4G00610, AT4G00752, AT4G00780,
AT4G00840, AT4G00870, AT4G00872, AT4G00920, AT4G00975, AT4G01000, AT4G01030, AT4G01110, AT4G01130, AT4G01150, AT4G01230, AT4G01270, AT4G01280, AT4G01290, AT4G01328, AT4G01380, AT4G01455, AT4G01490, AT4G01640, AT4G01703, AT4G01735, AT4G01760, AT4G01790, AT4G01810, AT4G01895,
AT4G01960, AT4G02005, AT4G02030, AT4G02090, AT4G02100, AT4G02120, AT4G02170, AT4G02190, AT4G02320, AT4G02420, AT4G02465, AT4G02480, AT4G02650, AT4G02660, AT4G02740, AT4G02750, AT4G02800, AT4G02860, AT4G02870, AT4G03010, AT4G03175, AT4G03180, AT4G03200, AT4G03220, AT4G03285,
AT4G03290, AT4G03340, AT4G03364, AT4G03380, AT4G03420, AT4G03450, AT4G03505, AT4G03630, AT4G03660, AT4G03730, AT4G03740, AT4G03811, AT4G03816, AT4G03827, AT4G03873, AT4G03876, AT4G03914, AT4G03935, AT4G03965, AT4G03975, AT4G04090, AT4G04120, AT4G04170, AT4G04260, AT4G04316,
AT4G04380, AT4G04404, AT4G04405, AT4G04410, AT4G04420, AT4G04423, AT4G04480, AT4G04545, AT4G04547, AT4G04680, AT4G04693, AT4G04730, AT4G04750, AT4G04940, AT4G04960, AT4G04972, AT4G04980, AT4G04990, AT4G05071, AT4G05170, AT4G05240, AT4G05260, AT4G05265, AT4G05310, AT4G05340,
AT4G05380, AT4G05430, AT4G05494, AT4G05497, AT4G05540, AT4G05583, AT4G05918, AT4G06479, AT4G06491, AT4G06494, AT4G06498, AT4G06529, AT4G06546, AT4G06548, AT4G06557, AT4G06559, AT4G06565, AT4G06570, AT4G06594, AT4G06608, AT4G06635, AT4G06642, AT4G06644, AT4G06654, AT4G06658,
AT4G06676, AT4G06748, AT4G07454, AT4G07460, AT4G07510, AT4G07516, AT4G07530, AT4G07685, AT4G07720, AT4G07730, AT4G07738, AT4G07740, AT4G07770, AT4G07803, AT4G07820, AT4G07869, AT4G07896, AT4G07915, AT4G07950, AT4G07990, AT4G08028, AT4G08038, AT4G08050, AT4G08053, AT4G08056,
AT4G08107, AT4G08108, AT4G08135, AT4G08160, AT4G08190, AT4G08263, AT4G08280, AT4G08310, AT4G08330, AT4G08351, AT4G08450, AT4G08485, AT4G08510, AT4G08530, AT4G08550, AT4G08555, AT4G08596, AT4G08610, AT4G08640, AT4G08657, AT4G08670, AT4G08695, AT4G08740, AT4G08750, AT4G08765
